Gene set: Acromesomelic dysplasia
Species: Homo sapiens
Database: Enrichr library Rare Diseases AutoRIF ARCHS4 Predictions
Set type: genes associated with a disease
Resource: https://amp.pharm.mssm.edu/geneshot/

Genes (200):
ABCA8 ABI3BP ADAM33 ADAMTS1 ADAMTS12 ADAMTS2 ADAMTSL1 ADGRA2 AFAP1 ALDH1L2 ANGPTL2 ANTXR1 ARHGEF12 ARHGEF17 ARSJ ATP2B4 BACE1 BDNF BMP1 C1orf198 C1R C1S CALD1 CALHM5 CALU
CAVIN1 CCBE1 CCDC80 CCN2 CD248 CDH11 CDH13 CERCAM CHST3 CKAP4 CLDN11 CLIC4 CLMP COL12A1 COL15A1 COL16A1 COL1A1 COL1A2 COL3A1 COL4A2 COL5A1 COL5A2 COL6A1 COL6A2 COL6A3
COL8A1 COLEC12 COPZ2 CREB3L1 CRIM1 CTHRC1 CTIF CYB5R3 CYBRD1 CYP11A1 CYP17A1 CYP21A2 DAB2 DCN DDR2 DKK3 DLC1 DOCK1 DSEL DST ECM2 EDIL3 EFEMP2 EHD2 ELN
EMILIN1 EPAS1 EVC EXT1 FAM114A1 FAT4 FBLN2 FBLN5 FBN1 FBXL7 FERMT2 FGF5 FKBP10 FKBP9 FLRT2 FN1 FRMD6 FSTL1 FZD4 GAS6 GASK1B GNG12 GPC1 GPX8 GREM1
HEG1 HTRA1 IGFBP4 IGFBP7 IL6ST ISLR ITGA11 ITGBL1 JCAD KANK2 KIRREL1 LAMA2 LAMA4 LAMB1 LAMB2 LAMC1 LARP6 LMO7 LOX LOXL1 LOXL2 LPAR1 LPP LRP1 LRRC32
LTBP1 LTBP2 LYVE1 MAP4 MFAP5 MMP2 MPDZ MRAS MRC2 MRGPRF MSRB3 MXRA7 MXRA8 MYL9 MYLK NEK7 NID1 NID2 NTN4 OSMR PALLD PALM2AKAP2 PAMR1 PARVA PCDHGA12
PCOLCE PDGFRA PDGFRB PHLDB1 PKD2 PLA2R1 PLPP3 PODN PPFIBP1 PRRX1 PTGIS PTPN14 PTPN21 PTPRB PTPRM PXDC1 PXDN RBMS2 RBMS3 RECK RILPL1 RPS6KA2 SASH1 SEPTIN11 SERPINH1
SH3PXD2A SLIT3 SNTB2 SPARC SPOCK1 SPTBN1 SRPX SSC5D SVEP1 TAGLN TEAD1 THBS1 THY1 TIMP2 TMEM119 TMTC1 TNS1 TNS2 TNXB TRAM2 VASN VEGFC VGLL3 VSTM4 ZCCHC24
